EAF1-AS1
Homo sapiens, miEAA, NPInter precursor

microRNAs (4):
hsa-mir-122, hsa-mir-196a-2, hsa-mir-6838, hsa-mir-98
